Organism: Homo sapiens
Source: GenCC gene-disease validity submissions

Genes (2):
- NPC1 (NPC intracellular cholesterol transporter 1): supportive (autosomal recessive, Orphanet) PMID:20301473
- NPC2 (NPC intracellular cholesterol transporter 2): supportive (autosomal recessive, Orphanet) PMID:20301473

Disease: Niemann-Pick disease type C, severe early infantile neurologic onset
Identifier: MONDO:0016307
